# Malignant neoplasm of the central nervous system (HP:0100836)

Organism: Homo sapiens
Source: Enrichr library Human Phenotype Ontology
Set type: genes associated with a phenotype
Resource: http://www.human-phenotype-ontology.org/

Genes (37):
- RUNX1 (RUNX family transcription factor 1)
- MLH1 (mutL homolog 1)
- GPC3 (glypican 3)
- CDKN2A (cyclin dependent kinase inhibitor 2A)
- PRDM16 (PR/SET domain 16)
- MSH2 (mutS homolog 2)
- SDHB (succinate dehydrogenase complex iron sulfur subunit B)
- PTCH1 (patched 1)
- PTPN11 (protein tyrosine phosphatase non-receptor type 11)
- NF2 (NF2, moesin-ezrin-radixin like (MERLIN) tumor suppressor)
- CHEK2 (checkpoint kinase 2)
- KCNAB2 (potassium voltage-gated channel subfamily A regulatory beta subunit 2)
- PALB2 (partner and localizer of BRCA2)
- SUFU (SUFU negative regulator of hedgehog signaling)
- SMARCB1 (SWI/SNF related BAF chromatin remodeling complex subunit B1)
- NBN (nibrin)
- GABRD (gamma-aminobutyric acid type A receptor subunit delta)
- RET (ret proto-oncogene)
- GDNF (glial cell derived neurotrophic factor)
- TSC1 (TSC complex subunit 1)
- PMS2 (PMS1 homolog 2, mismatch repair system component)
- NF1 (neurofibromin 1)
- SKI (SKI proto-oncogene)
- GPC4 (glypican 4)
- RAF1 (Raf-1 proto-oncogene, serine/threonine kinase)
- APC (APC regulator of Wnt signaling pathway)
- BRAF (B-Raf proto-oncogene, serine/threonine kinase)
- TSC2 (TSC complex subunit 2)
- EDN3 (endothelin 3)
- MSH6 (mutS homolog 6)
- NME1 (NME/NM23 nucleoside diphosphate kinase 1)
- PHOX2B (paired like homeobox 2B)
- PTCH2 (patched 2)
- ASCL1 (achaete-scute family bHLH transcription factor 1)
- DICER1 (dicer 1, ribonuclease III)
- ERBB2 (erb-b2 receptor tyrosine kinase 2)
- BDNF (brain derived neurotrophic factor)
